GO term: 8-oxo-7,8-dihydroguanosine triphosphate pyrophosphatase activity
Species: Dictyostelium discoideum
Database: Gene Ontology annotations
Description: Catalysis of the reaction: 8-oxo-7,8-dihydroguanosine triphosphate (8-oxo-GTP) + H2O = 8-oxo-7,8-dihydroguanosine diphosphate (8-oxo-GDP) + phosphate. 8-oxo-7,8-dihydroguanosine triphosphate (8-oxo-GTP) is the oxidised form of the free guanine nucleotide and can act as a potent mutagenic substrate for transcription.
Identifier: GO:0008413
Synonyms: 7,8-dihydro-8-oxoguanine-triphosphatase activity; 8-oxo-7,8-dihydroguanine triphosphatase activity; 8-oxo-7,8-dihydroguanosine triphosphatase activity; 8-oxo-GTPase activity
Parent terms: is a nucleoside triphosphate diphosphatase activity
Aspect: molecular function
Evidence codes: IBA biological aspect of ancestor

Genes annotated directly (1):
- MTH (7,8-dihydro-8-oxoguanine triphosphatase): enables, IBA
